GO term: thermoception
Species: Gallus gallus
Database: Gene Ontology annotations
Description: The series of events required for an organism to receive a temperature stimulus, convert it to a molecular signal, and recognize and characterize the signal. Thermoception in larger animals is mainly done in the skin; mammals have at least two types of sensor, for detecting heat (temperatures above body temperature) and cold (temperatures below body temperature).
Identifier: GO:0050955
Synonyms: thermoreception
Parent terms: is a sensory perception of temperature stimulus
Aspect: biological process
Evidence codes: IBA biological aspect of ancestor

Genes annotated directly (1):
- TRPA1 (transient receptor potential cation channel subfamily A member 1): involved in, IBA
